abnormal aorta tunica media morphology
Mus musculus, Mouse Genome Informatics, Mammalian Phenotype annotations of single-gene genotypes

any structural anomaly of the middle layer of the aorta wall, containing the smooth muscle layer and elastic fibers

Identifier: MP:0009873
Parent terms: is a abnormal aorta wall morphology
Child terms with annotated genes: abnormal aorta elastic tissue morphology (23); abnormal aorta smooth muscle morphology (14)

Genes whose perturbation gives this phenotype (16):
- Arhgap18 (Rho GTPase activating protein 18): Arhgap18<tm1a(KOMP)Wtsi>/Arhgap18<tm1a(KOMP)Wtsi> PMID:28701309
- Cybb (cytochrome b-245, beta polypeptide): Cybb<tm1Din>/Y PMID:11349005; Cybb<tm1Din>/Cybb<tm1Din> PMID:11349005
- Efemp2 (epidermal growth factor-containing fibulin-like extracellular matrix protein 2): Efemp2<tm1Dgen>/Efemp2<+> PMID:17311093; Efemp2<tm1.2Hiya>/Efemp2<tm1.2Hiya> PMID:20019329
- Fbn1 (fibrillin 1): Fbn1<tm2Rmz>/Fbn1<tm2Rmz> PMID:10097121; Fbn1<tm1Lper>/Fbn1<+> PMID:21152435
- Hras (Hras proto-oncogene, GTPase): Hras<tm2Xbr>/Hras<tm2Xbr> PMID:18483625
- Klf15 (Kruppel-like transcription factor 15): Klf15<tm1Jain>/Klf15<tm1Jain> PMID:20375365
- Klf2 (Kruppel-like transcription factor 2 (lung)): Klf2<tm1Jml>/Klf2<tm1Jml> PMID:9367982
- Mgp (matrix Gla protein): Mgp<tm1Kry>/Mgp<tm1Kry> PMID:9052783
- Mirc32: Mirc32<tm1Gcon>/Mirc32<tm1Gcon> PMID:19816508
- Mrtfb (myocardin related transcription factor B): Mrtfb<tm1.1Msp>/Mrtfb<tm1.1Msp> PMID:22899851
- Mus81 (MUS81 structure-specific endonuclease subunit): Mus81<tm1Esse>/Mus81<+> PMID:25255451; Mus81<tm1Esse>/Mus81<tm1Esse> PMID:25255451
- Ptgis (prostaglandin I2 (prostacyclin) synthase): Ptgis<tm1Tada>/Ptgis<tm1Tada> PMID:12403673
- Tab1 (TGF-beta activated kinase 1/MAP3K7 binding protein 1): Tab1<tm1Geny>/Tab1<tm1Geny> PMID:12464436
- Tmbim1 (transmembrane BAX inhibitor motif containing 1): Tmbim1<tm1Noj>/Tmbim1<tm1Noj> PMID:16607040
- Vav2 (vav guanine nucleotide exchange factor 2): Vav2<tm1Tnr>/Vav2<tm1Tnr> PMID:17202406
- Vav3 (vav guanine nucleotide exchange factor 3): Vav3<tm1Xrb>/Vav3<tm1Xrb> PMID:16767097

Further genes annotated to more specific terms (25):
Acta2, Ltbp4, Poldip2, Lmna, S1pr1, Acadm, Eln, Col1a1, Lox, Emilin1, Tgfbr1, Fbln5, Col3a1, Slc2a10, Plod1, Atp7a, Tgfbr2, Des, Idua, Thsd4, Csf2, Pdgfb, Gulo, Abcc9, Ramp2
